resistance to chemicals: decreased (sodium azide)
Candida albicans SC5314, Candida Genome Database phenotype annotations

Parent terms: is a resistance to chemicals: decreased

Genes whose perturbation gives this phenotype (1):
- HOG1 (mitogen-activated protein kinase): null, homozygous diploid, classical genetics PMID:19202089
